Organism: Caenorhabditis elegans
Source: WormCat

Genes (3):
- let-607 (CREB-H transcription factor homolog let-607)
- crh-2 (CREB homolog crh-2)
- crh-1 (CREB homolog crh-1)

Category: Transcription factor: CREB
